Leukocyte transendothelial migration
Rattus norvegicus, miEAA, KEGG mature

microRNAs (18):
- rno-miR-124-3p
- rno-miR-125a-5p
- rno-miR-132-3p
- rno-miR-133a-5p
- rno-miR-141-3p
- rno-miR-200a-3p
- rno-miR-221-5p
- rno-miR-24-3p
- rno-miR-290
- rno-miR-29b-3p
- rno-miR-30c-1-3p
- rno-miR-30e-5p
- rno-miR-338-3p
- rno-miR-34c-5p
- rno-miR-350
- rno-miR-378a-3p
- rno-miR-384-5p
- rno-miR-664-3p
